Cell type: Msc, Embryonic stem cells
Species: Homo sapiens
Database: singleCellBase
Papers: Defifining the Teratoma as a Model for Multi-lineage Human Development
Tissue: Embryonic stem cells

Markers, PMID 33152263 (1):
THY1
